Organism: Homo sapiens
Source: Harmonizome dataset DisGeNET Gene-Disease Associations
Set type: disease
Association: gene-disease associations curated from genetic association studies
Measurement: genetic association by data aggregation from genome-wide association and other genetic association studies

Genes (149):
MLH1, MUS81, FN1, HSPB1, TP53BP1, PRKAR1A, MPO, FXN, LTBP4, ATRNL1, DDX1, NSMCE2, FANCF, MSH2, NXF1, ACTB, SMN1, TREX1, WRN, SELP, ATR, LBR, FANCB, LCAT, RIF1,
EXO1, CDA, FLNB, FES, FANCC, TOP3A, FANCD2, ADAM15, PDLIM3, MTOR, SLX4, CRYGD, HIF1A, GPR17, SMAD3, CCL2, BRCA2, APOBEC3C, TP53, RAD51D, HSPB3, SOD1, SERPINB3, DMC1, THY1,
GYPB, ANKH, MVP, UBE2I, MCPH1, TCHP, HFM1, SOD2, CHEK2, RAD51, FGF21, DNA2, CCL27, CAT, CASP3, MS4A12, ITGA2B, MFAP1, FGF2, POLD4, UNG, SLC12A9, EDNRA, HSPB2, EIF2S1,
PKM, SPIDR, SEC14L2, NOX4, NFE2L2, ARID5A, CBL, H2AX, GYPE, IL17A, GP1BA, BLM, ALPP, IL4, BRIP1, RMI2, SLPI, MMP2, SUMO2, IFT80, TXN, TSLP, SCD, NREP, HLA-A,
TNF, FEN1, SIRT1, MDM2, GYPA, XPA, SERPINA1, ATM, HPSE2, SCN5A, SERPINE1, CDKN1A, SMN2, RAD54L, CYCS, LIG4, EIF4E, BRCA1, PITX3, APRT, PML, ITGB3, TNMD, PRKN, RECQL4,
PLAUR, USO1, KRT10, CYLD, ESR1, MYC, FOXR2, FANCM, LIG1, PTPRC, NAT10, TOPBP1, PTX3, SUMO3, TOP2B, TGFB1, SMR3A, SERPINH1, ASRGL1, PLAT, IL6, NCF1, CYBB, GABPA

Gene list: Bloom Syndrome
OMIM mapping confirmed by DO. [SN]. (Human Disease Ontology, DOID_2717)
Link: https://www.disgenet.org/browser/0/1/0/C0005859
